Organism: Dictyostelium discoideum
Source: Gene Ontology annotations
Aspect: molecular function
Evidence codes: IBA biological aspect of ancestor

Genes annotated directly (2):
- DDB_G0267824 (hypothetical protein): enables, IBA
- DDB_G0286763 (hypothetical protein): enables, IBA

GO term: [methionine synthase] reductase (NADPH) activity
Catalysis of the reaction: [methionine synthase]-cob(II)alamin + NADPH + H+ + S-adenosyl methionine = [methionine synthase]-methylcob(I)alamin + S-adenosylhomocysteine + NADP+.
Identifier: GO:0030586
Synonyms: [methionine synthase]-cobalamin methyltransferase (cob(II)alamin reducing) activity
Parent terms: is a oxidoreductase activity, acting on metal ions, NAD or NADP as acceptor
